# srh-79

Organism: Caenorhabditis elegans
Source: WormEnrichr library GO Biological Process 2018
Set type: genes annotated to a Gene Ontology biological process

Genes (20):
- srh-73 (Serpentine Receptor, class H)
- srh-68 (Serpentine Receptor, class H)
- srh-229 (Serpentine Receptor, class H)
- srh-71 (Serpentine Receptor, class H)
- srh-104 (Serpentine Receptor, class H)
- srh-222 (Serpentine Receptor, class H)
- srh-100 (Serpentine Receptor, class H)
- srh-67 (Serpentine Receptor, class H)
- srh-69 (Serpentine Receptor, class H)
- srh-220 (Serpentine Receptor, class H)
- srh-102 (Serpentine Receptor, class H)
- srh-105 (Serpentine Receptor, class H)
- srh-70 (Serpentine Receptor, class H)
- srh-63 (Serpentine Receptor, class H)
- srh-227 (Serpentine Receptor, class H)
- srh-109 (Serpentine Receptor, class H)
- srh-218 (Serpentine Receptor, class H)
- srh-78 (Serpentine Receptor, class H)
- srh-72 (Serpentine receptor class H-72)
- srh-223 (Serpentine Receptor, class H)
